abnormal cd4-positive helper t cell morphology
Mus musculus (genes given as human orthologs), Harmonizome dataset MPO Gene-Phenotype Associations

any structural anomaly of a CD4-positive, alpha-beta T cell that cooperates with other lymphocytes via direct contact or cytokine release to initiate a variety of immune functions (Mammalian Phenotype Ontology, MP_0010183)

Link: http://www.informatics.jax.org/searches/Phat.cgi?id=MP:0010183
Set type: phenotype
Association: gene-phenotype associations from phenotyping studies of knockout mice
Measurement: association by various assays depending on phenotype

Genes (80):
- ACKR4 (atypical chemokine receptor 4)
- ADCYAP1 (adenylate cyclase activating polypeptide 1)
- APOE (apolipoprotein E)
- ARID5A (AT-rich interaction domain 5A)
- B2M (beta-2-microglobulin)
- BATF (basic leucine zipper ATF-like transcription factor)
- BCL6 (BCL6 transcription repressor)
- BHLHE41 (basic helix-loop-helix family member e41)
- C3AR1 (complement C3a receptor 1)
- CARD11 (caspase recruitment domain family member 11)
- CD247 (CD247 molecule)
- CD274 (CD274 molecule)
- CD5 (CD5 molecule)
- CHI3L1 (chitinase 3 like 1)
- CISH (cytokine inducible SH2 containing protein)
- CLEC10A (C-type lectin domain containing 10A)
- EBI3 (Epstein-Barr virus induced 3)
- ENTPD7 (ectonucleoside triphosphate diphosphohydrolase 7)
- FBN1 (fibrillin 1)
- GADD45B (growth arrest and DNA damage inducible beta)
- GADD45G (growth arrest and DNA damage inducible gamma)
- HIVEP2 (HIVEP zinc finger 2)
- ICOSLG (inducible T cell costimulator ligand)
- ID3 (inhibitor of DNA binding 3)
- IER3 (immediate early response 3)
- IFNGR2 (interferon gamma receptor 2)
- IL13 (interleukin 13)
- IL13RA1 (interleukin 13 receptor subunit alpha 1)
- IL17RA (interleukin 17 receptor A)
- IL1RN (interleukin 1 receptor antagonist)
- IL2 (interleukin 2)
- IL4 (interleukin 4)
- IL4R (interleukin 4 receptor)
- IL6 (interleukin 6)
- IL9R (interleukin 9 receptor)
- IRF1 (interferon regulatory factor 1)
- IRF4 (interferon regulatory factor 4)
- ITFG2 (integrin alpha FG-GAP repeat containing 2)
- ITGB2 (integrin subunit beta 2)
- LAT (linker for activation of T cells)
- LGALS9B (galectin 9B)
- LY9 (lymphocyte antigen 9)
- MAP4K3 (mitogen-activated protein kinase kinase kinase kinase 3)
- MAPK8 (mitogen-activated protein kinase 8)
- MAPK9 (mitogen-activated protein kinase 9)
- MIR155 (microRNA 155)
- MMP9 (matrix metallopeptidase 9)
- NDFIP1 (Nedd4 family interacting protein 1)
- NFATC2IP (nuclear factor of activated T cells 2 interacting protein)
- NFIL3 (nuclear factor, interleukin 3 regulated)
- NFKBIZ (NFKB inhibitor zeta)
- NLRP3 (NLR family pyrin domain containing 3)
- PCSK1 (proprotein convertase subtilisin/kexin type 1)
- PDCD1 (programmed cell death 1)
- PGAP3 (post-GPI attachment to proteins phospholipase 3)
- PNP (purine nucleoside phosphorylase)
- POLB (DNA polymerase beta)
- PRKCQ (protein kinase C theta)
- PTGER1 (prostaglandin E receptor 1)
- PTPN13 (protein tyrosine phosphatase non-receptor type 13)
- RC3H1 (ring finger and CCCH-type domains 1)
- REG3G (regenerating family member 3 gamma)
- REL (REL proto-oncogene, NF-kB subunit)
- RSAD2 (radical S-adenosyl methionine domain containing 2)
- RXRA (retinoid X receptor alpha)
- SCARF1 (scavenger receptor class F member 1)
- SEMA4A (semaphorin 4A)
- SH2D1A (SH2 domain containing 1A)
- SIT1 (signaling threshold regulating transmembrane adaptor 1)
- STAT6 (signal transducer and activator of transcription 6)
- TAP1 (transporter 1, ATP binding cassette subfamily B member)
- TBX21 (T-box transcription factor 21)
- TGFB1 (transforming growth factor beta 1)
- TNFSF12 (TNF superfamily member 12)
- TNFSF15 (TNF superfamily member 15)
- TNIP1 (TNFAIP3 interacting protein 1)
- TSLP (thymic stromal lymphopoietin)
- UNC93B1 (unc-93B1 regulator of TLR signaling)
- VTCN1 (V-set domain containing T cell activation inhibitor 1)
- ZC3H12D (zinc finger CCCH-type containing 12D)
